Organism: Homo sapiens
Source: ChEA3 tissue library, adipose
Content: genes co-expressed with the factor in samples of this tissue

Co-expressed genes (300):
GMPR2, PCID2, GPAT4, PPP4R1, PANK2, STX5, RBM22, KARS1, RTCB, POLR2C, KANSL2, ATG16L1, EEF1G, OSER1, EDEM2, VPS33B, RNF139, PGBD1, KLHL12, NONO, EIF3D, SF3A3, CLP1, MMS19, EIF3M,
ZBTB2, SNRNP40, SMU1, BOD1, PDCD2, DDX20, ADPGK, TBCC, DHX16, NUP54, EIF3B, RAE1, TRIM27, RPLP0, COPZ1, ARMCX5, EIF2B5, TMED10, IFT52, NMT1, XRCC6, MTCH1, ZNF304, MKRN2, MAP3K7,
IST1, GOSR2, ANAPC5, NECAP1, GCC1, MFF, ALG2, EIF3I, WDR46, TXNDC5, GZF1, ZDHHC7, JOSD1, UTP18, TIPRL, ZBTB5, KATNA1, SMARCD2, COG4, ILF2, RBM4, CD2BP2, B4GALT3, GID8, ARFGAP3,
ZNF416, ZNF597, GNPDA1, SLC25A12, CRCP, IFT57, MKS1, WTAP, HSF2, CCDC43, MLF1, PHF5A, APH1B, ANKRD13C, GDI2, IMPDH2, ZUP1, ANKRA2, FAF2, HARS2, PUS3, PTDSS1, HNRNPF, ELP2, RYK,
APH1A, MAGT1, NAT9, IGBP1, ARFGAP2, CMTR1, BLMH, VPS16, COIL, FAM114A2, PAIP1, PPP2R5D, CNOT11, RBMX2, LMAN2L, TASP1, RBM45, CMTR2, DDX31, GPRASP2, VCPKMT, NPRL2, RAF1, ZCCHC10, NUDT21,
PSMD13, XRN2, BNIP1, METTL13, ASB7, FASTKD3, NUDCD3, RSL24D1, NDUFAF7, RIC8A, AP3M2, EIF3L, SMYD5, EIF3F, RPL10A, MAD2L1BP, TAF4B, INTS14, MAPK14, DERA, CSTF2T, ZBED8L, RHEB, RPRD1B, COMMD3,
TMEM101, EXOSC1, TDG, IL10RB, UBL4A, ZNF671, AP1AR, LIN37, SNX14, BABAM2, ARMCX1, BFAR, RPS7, HMGN4, THAP11, FARS2, SARS1, GSS, NAXD, ASB13, ZNF155, RDH14, RPS17, AAGAB, PLRG1,
ACOT8, CASP9, ZNF300, MCRS1, YIPF1, EXOC4, POLR3C, PRPS2, RAB4A, POGK, SMPD2, UBR7, EIF2A, ATF4, RPL6, ZSWIM3, CCT7, RPS24, ELP1, NCBP2, TBL2, ZNF627, MGME1, PSMA1, MRPS27,
TMEM183A, NOP2, DNAAF2, MORF4L2, TM9SF2, RNF34, QARS, TRMT11, POLR2B, SS18L2, NLE1, MED20, SERP1, CIAPIN1, SMG8, ERCC3, HNRNPC, CCT6A, EIF4B, RP9, FASTKD2, CUL1, HDAC3, XRCC5, PLPP6,
GNL1, VOPP1, EID2B, PPP1R8, CIAO1, RANBP6, RNF113A, DCTD, BTF3, C6orf89, DHX40, POLR2M, PIP4P1, CERK, TNPO3, ZBTB11, FAM32A, BMI1, APTX, ETF1, IFT46, DCAF17, TIMM22, NXT1, GTF3C4,
ZNF582, MIS12, ERGIC3, MBD1, RABGEF1, RPS23, ZNF146, MTMR1, MTFR1, ATG13, TBK1, CCT8, RADX, COX7A2L, TRIT1, SSR2, MRPL45, BBS4, UBC, RARS1, NAT10, TMEM248, ZC3HC1, SLC39A1, ALKBH3,
ZNF230, SDF2, ABRAXAS2, ZSCAN9, DESI2, MEAF6, RWDD4, EXOSC7, LYSMD1, GTF2E1, TSN, RLIG1, ZW10, MTERF3, PSMD5, UBQLN4, ISY1, RPF1, MTHFSD, ZNF565, ADPRM, C1orf74, COPB1, C8orf76, SLC15A4

Transcription factor: ZNF263 (zinc finger protein 263)
